RPS13
Homo sapiens, Enrichr library huMAP

Set type: proteins that physically interact with the named protein or belong to its complex
Resource: http://proteincomplexes.org/

Genes (121):
- BMS1 (BMS1 ribosome biogenesis factor)
- BRIX1 (biogenesis of ribosomes BRX1)
- BTF3 (basic transcription factor 3)
- CCDC137 (coiled-coil domain containing 137)
- DDX10 (DEAD-box helicase 10)
- DDX21 (DExD-box helicase 21)
- DDX24 (DEAD-box helicase 24)
- DDX27 (DEAD-box helicase 27)
- DDX31 (DEAD-box helicase 31)
- DDX47 (DEAD-box helicase 47)
- DHX30 (DExH-box helicase 30)
- DHX57 (DExH-box helicase 57)
- EEF1A1 (eukaryotic translation elongation factor 1 alpha 1)
- EEF1G (eukaryotic translation elongation factor 1 gamma)
- EEF2 (eukaryotic translation elongation factor 2)
- FAU (FAU ubiquitin like and ribosomal protein S30 fusion)
- FBL (fibrillarin rRNA 2'-O-methyltransferase)
- FTSJ3 (FtsJ RNA 2'-O-methyltransferase 3)
- G3BP1 (G3BP stress granule assembly factor 1)
- GNL3 (G protein nucleolar 3)
- GZF1 (GDNF inducible zinc finger protein 1)
- H1-2 (H1.2 linker histone, cluster member)
- H1-4 (H1.4 linker histone, cluster member)
- H1-5 (H1.5 linker histone, cluster member)
- HERC5 (HECT and RLD domain containing E3 ubiquitin protein ligase 5)
- HNRNPU (heterogeneous nuclear ribonucleoprotein U)
- HSP90AB1 (heat shock protein 90 alpha family class B member 1)
- IGF2BP1 (insulin like growth factor 2 mRNA binding protein 1)
- IMP3 (IMP U3 small nucleolar ribonucleoprotein 3)
- LARP1 (La ribonucleoprotein 1, translational regulator)
- LARP7 (La ribonucleoprotein 7, transcriptional regulator)
- LLPH (LLP homolog, long-term synaptic facilitation factor)
- LYAR (Ly1 antibody reactive)
- MOV10 (Mov10 RNA helicase)
- MRTO4 (MRT4 homolog, ribosome maturation factor)
- MTHFD1 (methylenetetrahydrofolate dehydrogenase, cyclohydrolase and formyltetrahydrofolate synthetase 1)
- MYBBP1A (MYB binding protein 1a)
- NAP1L1 (nucleosome assembly protein 1 like 1)
- NIP7 (nucleolar pre-rRNA processing protein NIP7)
- NOC3L (NOC3 like DNA replication regulator)
- NOL6 (nucleolar protein 6)
- NOLC1 (nucleolar and coiled-body phosphoprotein 1)
- NOP16 (NOP16 nucleolar protein)
- NOP53 (NOP53 ribosome biogenesis factor)
- NOP58 (NOP58 ribonucleoprotein)
- NPM1 (nucleophosmin 1)
- NPM3 (nucleophosmin/nucleoplasmin 3)
- NSA2 (NSA2 ribosome biogenesis factor)
- NSD2 (nuclear receptor binding SET domain protein 2)
- NSUN2 (NOP2/Sun RNA methyltransferase 2)
- PABPC4 (poly(A) binding protein cytoplasmic 4)
- RBM28 (RNA binding motif protein 28)
- REXO4 (RNA exonuclease 4)
- RIOX2 (ribosomal oxygenase 2)
- RPL10 (ribosomal protein L10)
- RPL10A (ribosomal protein L10a)
- RPL11 (ribosomal protein L11)
- RPL12 (ribosomal protein L12)
- RPL13 (ribosomal protein L13)
- RPL14 (ribosomal protein L14)
- RPL17 (ribosomal protein L17)
- RPL21 (ribosomal protein L21)
- RPL22 (ribosomal protein L22)
- RPL22L1 (ribosomal protein L22 like 1)
- RPL23A (ribosomal protein L23a)
- RPL27 (ribosomal protein L27)
- RPL27A (ribosomal protein L27a)
- RPL3 (ribosomal protein L3)
- RPL30 (ribosomal protein L30)
- RPL34 (ribosomal protein L34)
- RPL35 (ribosomal protein L35)
- RPL35A (ribosomal protein L35a)
- RPL36A (ribosomal protein L36a)
- RPL36AL (ribosomal protein L36a like)
- RPL37 (ribosomal protein L37)
- RPL39 (ribosomal protein L39)
- RPL6 (ribosomal protein L6)
- RPL7 (ribosomal protein L7)
- RPL7L1 (ribosomal protein L7 like 1)
- RPLP0 (ribosomal protein lateral stalk subunit P0)
- RPLP2 (ribosomal protein lateral stalk subunit P2)
- RPS14 (ribosomal protein S14)
- RPS15 (ribosomal protein S15)
- RPS15A (ribosomal protein S15a)
- RPS17 (ribosomal protein S17)
- RPS20 (ribosomal protein S20)
- RPS21 (ribosomal protein S21)
- RPS24 (ribosomal protein S24)
- RPS25 (ribosomal protein S25)
- RPS27 (ribosomal protein S27)
- RPS27A (ribosomal protein S27a)
- RPS3 (ribosomal protein S3)
- RPS3A (ribosomal protein S3A)
- RPS4X (ribosomal protein S4 X-linked)
- RPS5 (ribosomal protein S5)
- RPS7 (ribosomal protein S7)
- RPS8 (ribosomal protein S8)
- RPS9 (ribosomal protein S9)
- RPSA (ribosomal protein SA)
- RRBP1 (ribosome binding protein 1)
- RRP1B (ribosomal RNA processing 1B)
- RRP8 (ribosomal RNA processing 8)
- RRP9 (ribosomal RNA processing 9, U3 small nucleolar RNA binding protein)
- RRS1 (regulator of ribosome synthesis 1)
- SLC25A5 (solute carrier family 25 member 5)
- SMARCA5 (SNF2 related chromatin remodeling ATPase 5)
- SND1 (staphylococcal nuclease and tudor domain containing 1)
- SRP14 (signal recognition particle 14)
- STAU2 (staufen double-stranded RNA binding protein 2)
- SURF6 (surfeit 6)
- TENT4B (terminal nucleotidyltransferase 4B)
- TSR1 (TSR1 ribosome maturation factor)
- TUFM (Tu translation elongation factor, mitochondrial)
- YBX1 (Y-box binding protein 1)
- YTHDC2 (YTH N6-methyladenosine RNA binding protein C2)
- ZC3HAV1 (zinc finger CCCH-type containing, antiviral 1)
- ZCCHC9 (zinc finger CCHC-type containing 9)
- ZNF574 (zinc finger protein 574)
- ZNF622 (zinc finger protein 622)
- ZNF770 (zinc finger protein 770)
- ZNF771 (zinc finger protein 771)
